GO term: positive regulation of DNA endoreduplication
Species: Gallus gallus
Database: Gene Ontology annotations
Description: Any process that activates or increases the frequency, rate or extent of DNA endoreduplication.
Identifier: GO:0032877
Synonyms: positive regulation of DNA endoreplication; positive regulation of DNA re-duplication; up regulation of DNA endoreduplication; up-regulation of DNA endoreduplication; upregulation of DNA endoreduplication
Parent terms: is a regulation of DNA endoreduplication; is a positive regulation of cell cycle process; is a positive regulation of DNA-templated DNA replication
Regulates: positively regulates DNA endoreduplication
Aspect: biological process
Evidence codes: IEA electronic annotation

Genes annotated directly (2):
- E2F8 (E2F transcription factor 8): involved in, IEA
- E2F7 (E2F transcription factor 7): involved in, IEA
